Organism: Mus musculus
Source: Enrichr library MGI Mammalian Phenotype Level 4 2024
Set type: genes associated with a phenotype
Resource: http://www.informatics.jax.org/

Genes (14):
Nrep, Zswim6, Cplx2, Grp, Nmb, Grid2, En2, Gria2, Vegfa, Mag, Hoxb8, Maoa, Lsamp, Slc6a3

Set: Abnormal Grooming Behavior MP:0001440
